tarsal segment 3
Drosophila melanogaster, FlyBase phenotype annotations (phenotypic class, or the anatomical structure affected)

Third most proximal tarsal segment of the adult leg.

Identifier: FBbt:00004650
Synonyms: third segment of the tarsus; third tarsal segment
Parent terms: is a tarsal segment
Child terms with annotated genes: prothoracic tarsal segment 3 (3); mesothoracic tarsal segment 3 (4); metathoracic tarsal segment 3 (4)

Genes whose perturbation gives this phenotype (23):
- ats (abnormal tarsi): ats<1>
- B-H1 (BarH1): B-H1<pdf> PMID:10648235
- B-H2 (BarH2): B-H2<55> PMID:10648235
- Bar (Bar): Bar<M2> PMID:10648235
- bowl (brother of odd with entrails limited): bowl<2> (somatic clone) PMID:14573519
- Delta (delta): Delta<vi2> PMID:17246393; Delta<KE6> PMID:17246393; Delta<vi1> PMID:17246393; 4 more
- Dipr (Distal into proximal): Dipr<1> PMID:6801435
- dsh (dishevelled): dsh<unspecified> PMID:10485852
- fj (four-jointed): fj<d1> PMID:8606003; fj<3> PMID:7555705; fj<p6> PMID:8606003; 9 more
- fng (fringe): fng<13> (somatic clone) PMID:10357895
- frtz (fritz): frtz<unspecified> PMID:15654087
- fz (frizzled): fz<unspecified> PMID:10485852
- hth (homothorax): hth<Meis1-P2> (ectopic, somatic clone) PMID:11520984
- klu (klumpfuss): klu<G410> PMID:9272953; klu<212lR51C> PMID:9272953
- odd (odd skipped): odd<5> (somatic clone) PMID:14573519
- pk (prickle): pk<sple-3> PMID:10485852; pk<pk-sple-13> PMID:10485852; pk<sple-1> PMID:10485852
- pod-foot (pod foot): pod-foot<1> PMID:10648235
- rn (rotund): rn<3> PMID:9654018
- Ser (Serrate): Ser<RX106> PMID:10357942
- ss (spineless): ss<D115.7> PMID:9573046
- tgo (tango): tgo<5> (somatic clone) PMID:10433921
- ti (tarsi irregular): ti<1>
- Vang (Van Gogh): Vang<stbm-6> PMID:9463361

Further genes annotated to more specific terms (5):
bab1, ex, Poxn, kis, dac
